GO term: galectin complex
Species: Rattus norvegicus
Database: Gene Ontology annotations
Description: A homodimeric protein complex that is capable of binding a range of carbohydrates and is involved in anti-inflammatory and pro-apoptotic processes.
Identifier: GO:1990724
Parent terms: is a protein complex involved in cell-cell adhesion
Aspect: cellular component
Evidence codes: ISO sequence orthology

Genes annotated directly (2):
- Lgals2 (galectin 2): part of, ISO
- Lgals1 (galectin 1): part of, ISO
